Set: Meinecke syndrome
Species: Homo sapiens
Database: Enrichr library Rare Diseases AutoRIF ARCHS4 Predictions
Set type: genes associated with a disease
Resource: https://amp.pharm.mssm.edu/geneshot/

Genes (200):
PIP5K1A, AFF4, SERPINH1, CNOT12, DVL3, COL16A1, TNPO2, VPS13D, SLC7A1, SH3PXD2B, UBR4, UBFD1, TRIP12, DIDO1, ARHGEF12, GPR107, KTN1, GTF2I, INTS1, KDM3B, EEF2, ARHGEF17, ACTN4, WNK1, IPO7,
INPPL1, LAMC1, SPTAN1, HCFC1, UGGT1, ZCCHC24, KIF13A, TJP1, SASH1, SELENON, LRP1, SPTBN1, SKI, SCAF1, YAP1, MACF1, DOCK1, CTIF, NCKAP1, CANX, ANO6, MYO1C, SMG6, TRIO, RAB11FIP5,
HNRNPU, CTNNA1, ARHGAP35, GTF3C1, GBF1, HDLBP, ECPAS, ANTXR1, DDB1, PRR12, RNF169, FSTL1, LAMB1, ACACA, EP400, PTPN14, EPB41L2, TBC1D9B, FLNA, PRRC2A, PRRC2B, ANKRD17, ANKRD52, MAP4, ZNF664,
PLCG1, MTOR, PTK7, HERC2, TCF20, DDX42, RANBP2, LARP1, LMNB2, NOMO1, WDFY3, EP300, TANC1, EIF4G1, SETD7, PRPF8, TASOR2, NACC1, ACIN1, RALGAPB, HNRNPUL1, SH3PXD2A, NUFIP2, XPOT, CTNND1,
FAM120A, UBE3C, CLTC, ZC3H7B, IL6ST, HECTD4, RP11-958N24.1, EVC, STRN, RAI1, PANK3, BPNT2, GPC1, TRRAP, KPNB1, MKI67, PRKDC, APP, NF1, PTPRK, RPTOR, KIRREL1, KDM5C, ZFP91, ATP2A2,
IRS1, NSD1, ARHGAP21, MED13L, TEAD1, BLTP2, NFE2L1, NCOR2, KIF1C, PKP4, CKAP5, SMG5, HTT, HUWE1, MED13, ATRN, NUMA1, TSPAN9, MEGF8, ARFGEF2, DAG1, SUPT6H, ASXL1, NOP9, NDST1,
ZHX3, URB1, SRCAP, AMOTL1, SRRM2, CARM1, CDC42BPB, INCENP, LAMB2, VCL, PTPN11, SLC12A4, ATN1, NOTCH2, DST, MCM3AP, ZBTB47, CIC, FAM168B, ABL1, GCN1, CNOT1, POLR2A, SEC61A1, MPRIP,
RAD23B, PKD1P1, AP2B1, SNX33, USP24, TMEM63B, GANAB, DYNC1H1, KHSRP, ZFYVE9, SEC16A, JCAD, PTPRS, CHD4, AP3D1, NID1, DDR2, YLPM1, MTCL2, DAB2IP, NFIC, TAOK2, FKBP10, NSD2, HECTD1
